Organism: Homo sapiens
Source: Enrichr library Rummagene signatures
Set type: gene sets mined from supplementary tables of open-access papers
Resource: https://rummagene.com/

Labelled up (103):
- TNFRSF14 (TNF receptor superfamily member 14)
- H4C1 (H4 clustered histone 1)
- EEF1A1P5 (eukaryotic translation elongation factor 1 alpha 1 pseudogene 5)
- APOB (apolipoprotein B)
- SRC (SRC proto-oncogene, non-receptor tyrosine kinase)
- NFKB2 (nuclear factor kappa B subunit 2)
- FBXO6 (F-box protein 6)
- LRP1 (LDL receptor related protein 1)
- CALM3 (calmodulin 3)
- H4C15 (H4 clustered histone 15)
- COL1A1 (collagen type I alpha 1 chain)
- MAP3K3 (mitogen-activated protein kinase kinase kinase 3)
- ATF2 (activating transcription factor 2)
- SHC1 (SHC adaptor protein 1)
- POU2F1 (POU class 2 homeobox 1)
- ANXA8L1 (annexin A8 like 1)
- H4C4 (H4 clustered histone 4)
- EFNA1 (ephrin A1)
- ELAVL1 (ELAV like RNA binding protein 1)
- MMP2 (matrix metallopeptidase 2)
- CBL (Cbl proto-oncogene)
- TERF1 (telomeric repeat binding factor 1)
- JUN (Jun proto-oncogene, AP-1 transcription factor subunit)
- TRAF6 (TNF receptor associated factor 6)
- DDX17 (DEAD-box helicase 17)
- UCHL5 (ubiquitin C-terminal hydrolase L5)
- COL2A1 (collagen type II alpha 1 chain)
- H4C2 (H4 clustered histone 2)
- STAT1 (signal transducer and activator of transcription 1)
- JUNB (JunB proto-oncogene, AP-1 transcription factor subunit)
- CFTR (CF transmembrane conductance regulator)
- NFKB1 (nuclear factor kappa B subunit 1)
- H4C6 (H4 clustered histone 6)
- ANXA1 (annexin A1)
- YWHAZ (tyrosine 3-monooxygenase/tryptophan 5-monooxygenase activation protein zeta)
- CSNK2B (casein kinase 2 beta)
- PRKAB1 (protein kinase AMP-activated non-catalytic subunit beta 1)
- UBC (ubiquitin C)
- ANXA8 (annexin A8)
- TAB2 (TGF-beta activated kinase 1 (MAP3K7) binding protein 2)
- TJP1 (tight junction protein 1)
- H4C8 (H4 clustered histone 8)
- SUMO2 (small ubiquitin like modifier 2)
- NCOR1 (nuclear receptor corepressor 1)
- EGR1 (early growth response 1)
- MCM3 (minichromosome maintenance complex component 3)
- SUMO1 (small ubiquitin like modifier 1)
- TRAF2 (TNF receptor associated factor 2)
- TNFRSF1B (TNF receptor superfamily member 1B)
- H4C12 (H4 clustered histone 12)
- EEF1A1 (eukaryotic translation elongation factor 1 alpha 1)
- RELA (RELA proto-oncogene, NF-kB subunit)
- FYN (FYN proto-oncogene, Src family tyrosine kinase)
- ITGAM (integrin subunit alpha M)
- GFI1B (growth factor independent 1B transcriptional repressor)
- SMURF2 (SMAD specific E3 ubiquitin protein ligase 2)
- SDC2 (syndecan 2)
- H4C16 (H4 histone 16)
- CAV1 (caveolin 1)
- H4C11 (H4 clustered histone 11)
- H4C5 (H4 clustered histone 5)
- ATF7IP (activating transcription factor 7 interacting protein)
- ACD (ACD shelterin complex subunit and telomerase recruitment factor)
- H4C13 (H4 clustered histone 13)
- XRCC5 (X-ray repair cross complementing 5)
- BCL2 (BCL2 apoptosis regulator)
- LAMA5 (laminin subunit alpha 5)
- ANXA7 (annexin A7)
- TFAP2A (transcription factor AP-2 alpha)
- VTN (vitronectin)
- CTNNB1 (catenin beta 1)
- SETDB1 (SET domain bifurcated histone lysine methyltransferase 1)
- TXN (thioredoxin)
- HNF4A (hepatocyte nuclear factor 4 alpha)
- NDRG1 (N-myc downstream regulated 1)
- FOS (Fos proto-oncogene, AP-1 transcription factor subunit)
- HSPA4 (heat shock protein family A (Hsp70) member 4)
- PIK3R1 (phosphoinositide-3-kinase regulatory subunit 1)
- BMPR2 (bone morphogenetic protein receptor type 2)
- GRB2 (growth factor receptor bound protein 2)
- PLCG1 (phospholipase C gamma 1)
- SIRT1 (sirtuin 1)
- H4C3 (H4 clustered histone 3)
- MCC (MCC regulator of Wnt signaling pathway)
- FMNL1 (formin like 1)
- TERF2IP (TERF2 interacting protein)
- TRAF4 (TNF receptor associated factor 4)
- JUND (JunD proto-oncogene, AP-1 transcription factor subunit)
- TK1 (thymidine kinase 1)
- ATN1 (atrophin 1)
- VHL (von Hippel-Lindau tumor suppressor)
- MYCBP (MYC binding protein)
- SKIL (SKI like proto-oncogene)
- H4C14 (H4 clustered histone 14)
- APC (APC regulator of Wnt signaling pathway)
- SERPINA1 (serpin family A member 1)
- LRP2 (LDL receptor related protein 2)
- H4C9 (H4 clustered histone 9)
- RUNX1 (RUNX family transcription factor 1)
- IKBKE (inhibitor of nuclear factor kappa B kinase subunit epsilon)
- ABL1 (ABL proto-oncogene 1, non-receptor tyrosine kinase)
- CEBPB (CCAAT enhancer binding protein beta)
- ITGB2 (integrin subunit beta 2)

Gene list: PMC7053507-Data Sheet 1.docx-2-Up-regulated Network
Study: PMC7053507
